Organism: Macaca mulatta
Source: Gene Ontology annotations
Aspect: molecular function
Evidence codes: IBA biological aspect of ancestor; IEA electronic annotation

Genes annotated directly (1):
- ENPP2: enables, IEA; IBA

GO term: alkylglycerophosphoethanolamine phosphodiesterase activity
Catalysis of the reaction: H2O + 1-alkyl-sn-glycero-3-phosphoethanolamine = ethanolamine + 1-alkyl-sn-glycerol 3-phosphate.
Identifier: GO:0047391
Parent terms: is a phosphoric diester hydrolase activity
